Organism: Mus musculus
Source: Gene Ontology annotations
Aspect: biological process
Evidence codes: IMP mutant phenotype

Genes annotated directly (1):
- Kcnk9 (potassium channel, subfamily K, member 9): involved in, IMP PMID:28630209

GO term: negative regulation of aldosterone secretion
Any process that stops, prevents or reduces the frequency, rate or extent of aldosterone secretion.
Identifier: GO:2000859
Parent terms: is a negative regulation of mineralocorticoid secretion; is a regulation of aldosterone secretion
Regulates: negatively regulates aldosterone secretion
